microRNA set: NONHSAG004466
Species: Homo sapiens
Database: miEAA, NPInter mature

microRNAs (1):
- hsa-miR-744-3p
